GO term: oxidoreductase activity, acting on single donors with incorporation of molecular oxygen, incorporation of two atoms of oxygen
Species: Sus scrofa
Database: Gene Ontology annotations
Description: Catalysis of an oxidation-reduction (redox) reaction in which hydrogen or electrons are transferred from one donor, and two oxygen atoms is incorporated into a donor.
Identifier: GO:0016702
Parent terms: is a oxidoreductase activity, acting on single donors with incorporation of molecular oxygen; is a dioxygenase activity
Child terms with annotated genes: 3-hydroxyanthranilate 3,4-dioxygenase activity (1); beta-carotene 15,15'-dioxygenase activity (3); 4-hydroxyphenylpyruvate dioxygenase activity (2); arachidonate 5-lipoxygenase activity (1); arachidonate 12(S)-lipoxygenase activity (6); homogentisate 1,2-dioxygenase activity (1); L-tryptophan 2,3-dioxygenase activity (3); quercetin 2,3-dioxygenase activity (1); acireductone dioxygenase (Ni2+-requiring) activity (1); acireductone dioxygenase [iron(II)-requiring] activity (1); carotenoid dioxygenase activity (2); linoleate 13S-lipoxygenase activity (6); cysteine dioxygenase activity (1); indoleamine 2,3-dioxygenase activity (2); arachidonate 8(S)-lipoxygenase activity (1); arachidonate 8(R)-lipoxygenase activity (1); cysteamine dioxygenase activity (1); sulfur dioxygenase activity (1); arachidonate 15-lipoxygenase activity (3); 4-hydroxymandelate synthase activity (1); beta,beta-carotene-9',10'-cleaving oxygenase activity (1); linoleate 9S-lipoxygenase activity (2)
Aspect: molecular function
Evidence codes: IBA biological aspect of ancestor; IEA electronic annotation

Genes annotated directly (2):
- PTGS1 (prostaglandin-endoperoxide synthase 1): enables, IBA
- PTGS2 (prostaglandin-endoperoxide synthase 2): enables, IBA

Genes annotated directly: enables, IEA (13):
RPE65, ALOX5, ALOX15B, IDO2, ALOX12B, CDO1, BCO2, BCO1, ALOX12, IDO1, ALOX15, ADO, ALOXE3

Further genes annotated to more specific terms (8):
ADI1, ETHE1, HAAO, HGD, HPD, HPDL, PIR, TDO2
